Organism: Candida tropicalis MYA-3404
Source: Gene Ontology annotations
Aspect: cellular component
Evidence codes: IEA electronic annotation

Genes annotated directly (3):
- VPS21 (Rab family GTPase): located in, IEA
- YPT52 (Rab family GTPase): located in, IEA
- YPT53 (Rab family GTPase): located in, IEA

GO term: late endosome
A prelysosomal endocytic organelle differentiated from early endosomes by lower lumenal pH and different protein composition. Late endosomes are more spherical than early endosomes and are mostly juxtanuclear, being concentrated near the microtubule organizing center.
Identifier: GO:0005770
Synonyms: prevacuolar compartment
Parent terms: is a endosome
